GO term: dTTP biosynthetic process
Species: Schizosaccharomyces pombe
Database: Gene Ontology annotations
Description: The chemical reactions and pathways resulting in the formation of dTTP, deoxyribosylthymine triphosphate.
Identifier: GO:0006235
Synonyms: dTTP anabolism; dTTP biosynthesis; dTTP formation; dTTP synthesis
Parent terms: is a deoxyribonucleoside triphosphate biosynthetic process; is a pyrimidine deoxyribonucleoside triphosphate biosynthetic process; is a pyrimidine deoxyribonucleotide biosynthetic process; is a dTTP metabolic process
Aspect: biological process
Evidence codes: IBA biological aspect of ancestor; IEA electronic annotation; IGI genetic interaction; IMP mutant phenotype

Genes annotated directly (3):
- cdc22 (ribonucleoside reductase large subunit Cdc22): involved in, IMP PMID:6273154
- hal3 (thymidylate synthase): involved in, IEA
- tmp1 (thymidylate kinase Tmp1): involved in, IGI with SGD:S000003818 PMID:1327149; IBA; IEA
